microRNA set: LTF danger signal response pathway
Species: Homo sapiens
Database: miEAA, miRPathDB WikiPathways mature

microRNAs (13):
hsa-miR-106a-5p hsa-miR-132-3p hsa-miR-143-3p hsa-miR-146a-5p hsa-miR-146b-5p hsa-miR-155-5p hsa-miR-181b-2-3p hsa-miR-203a-3p hsa-miR-21-5p hsa-miR-451a hsa-miR-499a-3p hsa-miR-499b-3p hsa-miR-9-3p
